Gene list: HOXD8
Species: Homo sapiens
Database: Harmonizome dataset JASPAR Predicted Human Transcription Factor Targets 2025
Description: homeobox D8. This gene belongs to the homeobox family of genes. The homeobox genes encode a highly conserved family of transcription factors that play an important role in morphogenesis in all multicellular organisms. Mammals possess four similar homeobox gene clusters, HOXA, HOXB, HOXC and HOXD, located on different chromosomes, consisting of 9 to 11 genes arranged in tandem. This gene is one of several homeobox HOXD genes located in a cluster on chromosome 2. Deletions that remove the entire HOXD gene cluster or the 5' end of this cluster have been associated with severe limb and genital abnormalities. In addition to effects during embryogenesis, this particular gene may also play a role in adult urogenital tract function. Alternate splicing results in multiple transcript variants.[provided by RefSeq, Dec 2010] (NCBI Entrez Gene Database, 3234)
Link: https://ncbi.nlm.nih.gov/gene/3234
Set type: transcription factor
Association: target gene-transcription factor associations predicted using known transcription factor binding site motifs
Measurement: association by computational motif search

Genes (1047):
AKAP17A, H4C15, H3C7, OPN1MW3, DLC1, YY2, FCRLB, ITGA10, ZRANB1, IGSF5, COPS2, OR4K17, FABP9, UGT3A1, DUSP28, IL5, CCDC152, HYAL4, SPTA1, OR5K3, EHHADH, TSPAN6, OR10AG1, BUB1B-PAK6, PI3,
RBM14-RBM4, RNF185, SLC38A1, MSR1, FUNDC2, OR8H2, MYH4, OR8B12, PRR20E, DMAP1, TVP23C-CDRT4, TRIM49D2, EYS, GMNN, P2RY13, PITRM1, HSD17B2, STX19, OR9K2, OR52A1, DYRK1A, TRAFD1, CPA5, CEACAM21, THEMIS,
GABRR2, CXCL8, ING4, OR4N2, PRPS1L1, STEAP2, CYP7A1, ZNF681, EPYC, LRRC19, TUSC3, CATSPERB, WFDC11, FAM3C, VWA2, NPIPB3, NPIPB4, IFNE, HINT3, CUBN, PDE8B, OPN3, ZFAND2B, SMIM30, DSCAM,
IQCJ, LSM6, LEKR1, MRPL48, OR1Q1, CD163, IFT43, CFI, NNT, FMO4, TAAR8, DTD1, EXOSC10, NLRP4, SLC13A1, GZMH, RNASE3, SLC16A7, SLC46A1, INSL5, OR2G6, LRRC69, EFCAB3, NAT9, KLHL10,
BRIP1, CCR8, OR5D18, SLC25A46, CCDC81, MYPN, GPHRA, PTPRQ, PCDHB15, GFRA1, SOX4, CERKL, GLMN, TRIM6-TRIM34, HIGD1B, PCDH18, PSMC2, FAABTP, CYSLTR1, OR9H1, LPAR4, KRTAP19-4, RGS18, POSTN, OR5M3,
RIPPLY2, OR4C13, SLC25A16, NT5C1B-RDH14, AGR3, KIAA0825, TAS2R10, DIRAS3, SUGCT, IPO7, GNL3, FAM47E-STBD1, MAPRE2, RBL1, ITGAV, NDNF, MALRD1, FOXG1, MIURF, NUDT19, MLPH, KCTD6, TOX4, IL15, EVI5,
OR6N1, RBBP5, MSRB3, WASF2, COBLL1, ELMOD1, CPA4, PMF1-BGLAP, ZNF117, ERV3-1, DDX60L, ZP4, NAPG, JAK2, HTR3B, OR5P3, OMD, OR5D16, PCDHGA9, CHGA, CNTN5, LECT2, MACC1, SCN3A, TMEM156,
RTTN, STRIT1, RIOK2, OR51B6, KRTAP22-2, DCN, STXBP5L, OR2T5, OR51E2, OR51C1, HLA-DQB2, OR6F1, UGT1A5, EFCAB13, SPINK7, BPNT1, ANGPTL5, CCDC125, SLF1, HSPA1B, MFSD11, SIDT1, ROS1, PRR23D2, OR9A2,
PCDHB3, CCNG1, SPATA6L, TAX1BP1, PLGLB1, NME5, HRNR, CLEC4A, PRAMEF12, GLRX5, PCDHA6, TRIM64, KCNF1, SHOC2, ADAM32, PACRGL, ARRDC3, CDC42EP3, IL36RN, LYPLAL1, UGT2A2, OR5I1, COPS7A, OR11H6, OR51M1,
MRRF, SEC24C, PMEL, SERPINB11, PCDHA3, UPF3B, OR8U1, COL28A1, ASB15, HADH, CAMLG, MARCHF7, CADPS2, GLIPR1L2, GALNTL6, TM9SF4, PSMA7, SGMS2, ASB14, SLC38A6, TMPRSS11F, CFHR3, COL5A2, LRRC70, NR2F2,
SSU72L6, MCOLN1, CRISP3, AGXT, SPRR2E, OR4K14, TRPS1, SPATA9, OR2L13, OR10Z1, NPFFR2, DCAF8L2, GIMD1, LDHB, INVS, WDR49, CCDC28A, PCDHB7, KLRK1, SLC38A12, OR2A14, AFF1, ZNF532, CCDC82, CHRFAM7A,
SLC2A2, PLCL2, NUBPL, OR6C6, DEFB132, HBE1, OR51B5, HBG2, FSHB, SRI, SLITRK6, PCDHB8, GNAT3, PAG1, ZC3HAV1, EIF4EBP2, COX4I1, KIAA0408, OR52E4, NAXE, LGALS9C, ZNF519, OR5T3, CFAP91, DEFB105A,
OR13G1, GPC6, OR52E1, OR4N4, OR4N4C, OR8J3, RRH, CYLC1, MGAT4C, KRTAP3-1, SPINT4, PLN, FAM110A, CLEC1B, GLRX2, LURAP1L, TSHR, RPS6KA6, SEPSECS, OR1B1, PGC, PP2D1, RNF125, OR5D14, OR11H7,
GPR141, KLHL8, CABLES1, ARTN, OR13D1, GSTA5, PCDHGB7, CENPW, GYPE, DCBLD1, CD163L1, KRT24, TRAPPC3L, API5, IFI35, HOOK3, WFDC10A, NEUROD1, OR4C6, MAGOHB, ZCCHC8, WDR76, GNG11, MFAP1, GOLGA8B,
VSTM4, SHPRH, USP26, OTOA, SUPT20HL1, ANKUB1, HEBP1, TMPRSS4, PAGE5, ANKRD44, PLXNA4, ADH7, POC1A, STX17, STATH, UBA3, NKAPD1, HNRNPM, ARMCX5, GJA10, OR5H6, NEBL, SLC18A1, AGBL5, PSMA4,
ZMYM4, WASHC4, CASP4, ETFBKMT, PREX2, UGT3A2, C1QTNF2, PROSER1, MAPKAPK5, IQCB1, NUDCD1, KERA, LEMD3, AKAP9, PAMR1, TIPARP, LRIT3, VWA5A, SLC25A4, KIF2B, ZNF664, ACSS3, NOL6, PCDHA5, HOXA4,
PRKG2, TTC39C, ARFIP1, PYROXD1, DNAI7, APOD, OR4L1, UQCRHL, ETFRF1, OR4F15, NFE2L1, ZMAT2, KBTBD11, DEFB105B, ADGB, WBP2NL, DDX59-AS1, DDI2, DCAF8, WDR72, FASLG, OR5M11, FGF12, PHACTR1, SERPINI2,
LARP7, MMP12, CYTIP, ERC2, DNAJB6, PCDHB6, SRFBP1, CXCL13, IGBP1, CLRN3, OR5AS1, GNAO1, SORBS3, LTBP1, NR4A2, AKAP1, OR2J1, INSL4, GHRH, GRXCR1, SNX24, RHNO1, OR8B4, OR5M10, RWDD2A,
GPR158, BTRC, SRD5A3, PSMB1, POLN, ZNF708, HAUS3, CD40LG, ENTHD1, MRPL58, MIA3, TTLL3, PPP3R1, CDC7, SLC5A12, KHDRBS2, ARB2A, OR2C3, CHIC2, ARL4A, ZNF135, USP43, ZC3H12D, GPAM, CPNE6,
OR8D1, SALL4, OVCH2, TFEC, FOXN3, ZFP69, CD1E, OR6C3, MTMR9, SYK, OR1S1, OR10A2, MSH5, OTX2, OR5AL1, KDM4D, CWC15, OR1L6, MPP2, RASSF8, GPR82, SRPK2, XIRP2, TRPC5OS, LYRM9,
ZBBX, ZPBP, EIF3E, SPINK6, CRADD, FABP2, KCNJ3, THAP6, CCDC157, CD83, FGF7, SLC26A2, CCR2, ZNF585A, OR2T8, CIMIP7, RAI1, SS18L2, PM20D2, ERLN, TSPAN19, ALDH1B1, PCDHA11, SLC38A11, CREB5,
KRTAP4-9, THSD1, LRRIQ1, DTNA, ATG12, PCDHB14, CFC1, H2AC11, C8A, ZNF175, RPL3, LGALS3, CCL8, OR52N4, PTPMT1, ABCG1, OR14I1, RNF133, KLHL28, ACTBL2, EPC2, KIFAP3, A4GNT, MANSC1, UBR1,
GRWD1, ALG13, PCDHGA12, GUCY2D, MEF2C, OR4N5, ESR2, UTS2, ZNF737, AGPAT4, OSBPL9, POP5, GET1, SELENOK, DCTN6, MACROH2A1, PIAS1, GJA1, CIMAP2, PAPPA2, KREMEN1, PGAP1, PCYOX1, MGP, NTPCR,
GLIPR1, PCDHGA3, HTR2A, ZNF718, GC, GPX2, EBLN2, PBOV1, CCDC196, CWF19L1, PALMD, CES5A, OR2M3, ADAM20, TAS2R9, ASB11, EIF4H, HTATIP2, PABPC5, TRHDE, ZNF765, RBMX, GDPD4, DEFB116, GLRX,
SLC10A5, THSD4, FAM216A, CACNA1C, OR2J3, OR2B6, OSTN, ZNF608, FPGT-TNNI3K, CWC22, PLAAT2, DEFB130A, DEFB130B, GCNT3, CKMT1A, CKMT1B, ZNF620, ACBD7, ZNF619, METTL21C, VPS26A, POC5, SLCO1B3, FSIP2, TEK,
GPRC6A, UGT1A3, CLCN3, GOLGA1, OR5AK2, PRKG1, RAB33B, NSUN4, FAM47B, ANKEF1, MALSU1, ALDH3A2, FAM47C, ZBTB33, DRAM2, SLC35A1, NAALAD2, TRIM73, GPR65, AMTN, IARS2, WSCD1, ZFHX4, FLVCR1, PCDHGB4,
OR10G8, ZNF41, OR8I2, PCDHB11, TRMT5, CD200R1, SLITRK1, ADH6, RFTN2, MS4A6E, GPC3, LCLAT1, ATP13A3, KDM2B, ZNF735, TTC5, AKR1C1, LNC-LBCS, MPZL3, PEX7, OR10K2, TRPC1, SLC4A1, IL23A, SGTB,
EHBP1, CFTR, TSPAN13, ABCA12, ACAD11, TAAR2, CLEC2D, NECAP1, ATP1B3, OR11H4, CYB5R4, GPR4, AP2B1, MGAM, EDN2, CPNE2, SLC9A4, TAFA2, CHURC1-FNTB, DLGAP5, UGT2B10, TXLNB, ARL14EPL, ESCO2, ENPP4,
HEMK2, TDRKH, GPATCH2L, CTSV, WDR41, TECTB, GPR137B, NXPE1, CSGALNACT2, KRT28, BDNF, ZNF674, TMPRSS11B, ICE1, COPS4, CHD1L, DDX42, TM4SF4, AICDA, TRAT1, TCP11X2, CEP290, FCGR1A, SOCS4, ZNF417,
LEUTX, NBPF4, HTR4, HEPACAM2, TRPC6, CPAMD8, YAP1, ANKRD46, NOTCH2NLC, YTHDF2, CBLIF, ERGIC3, OXSM, FAM110B, DMXL1, CLDN12, BRI3BP, VCX3B, OCLN, FLAD1, HFE, DEFB134, FLCN, SAYSD1, ZFP37,
NUDT12, TMEM74, RNF103-CHMP3, AMBN, KCNAB2, ZNF596, PPP1R36, LDB2, KRR1, OR9Q2, CRYGS, GPR21, CRB1, PTPRC, OR5M1, ANGPTL3, SFRP4, PPIP5K2, GIN1, APOBEC1, PCBP2, RPL4, GPRC5C, DSG2, SZT2,
MED8, PDE11A, CTNNA3, JRKL, MAGEB16, CABYR, PKD2L2, PRPF18, OR10A3, CNGB3, COL10A1, FBXO38, PM20D1, CUL4B, SMTNL2, KRTAP9-3, GALNT6, RNASE2, OR4K5, PFKM, BCAP29, S1PR1, SEPTIN14, RGS1, ABCA10,
GEMIN8, MTR, TRIM51G, OR6C2, PCDH10, TRIM42, SOAT1, HSD17B3, HHAT, SLC37A2, OR2I1, ITGB5, DAPK1, ZNF793, MATR3, TUBA4A, SYNPR, DEFB123, P2RY12, TMEM225B, NXNL2, SPNS1, RAB9B, SOSTDC1, EED,
RIC8B, PKHD1L1, RAP1B, ZNF766, MSANTD3-TMEFF1, MLNR, HEXIM2, OR2L5, DNAL1, VN1R1, VEGFD, ZNF670, SELENOI, MACROH2A2, FTCDNL1, CA1, LIMCH1, PCDHB13, TVP23B, LAMA2, HEY1, ZNF493, ZNF212, CTC1, PRP4K,
PFAS, KRT72, SGPP2, SLC22A14, VPS41, MTFP1, GORAB, PLAC8L1, PLSCR2, SEC11C, C1D, YPEL2, ZKSCAN1, CLCA1, CEPT1, CWC27, AGO3, TCEAL7, AKR1C2, OR2A25, MRPL37, RBL2, RTL9, TMPRSS15, UMPS,
TACC1, PCGF5, DCD, ABCB1, HMHB1, TMC1, KITLG, SLC22A10, MYH15, RADX, TRIM50, KCNC3, FKBP6, MTAP, PENK, POLR3B, IL23R, PARL, PRR27, KCNRG, IDS, KCTD18, MCMDC2, BTK, RPL36A,
TAS2R40, SENP8, PI4K2B, ID3, AP1AR, RAD17, FER, MFSD6L, OR6Y1, OR52E6, P2RY2, KRTAP3-3, CAPN6, CT45A8, RNF41, NELL2, HESX1, APPL1, MEST, CRY2, ANGPT2, CTNNBL1, GCG, ARID1B, OR2L3,
CCDC7, SCGB2A2, OR51F1, FMN2, OR1A2, ST13, AP5M1, CNGA3, ANO5, NECTIN3, OTOL1, MOSMO, CRIPTO3, IZUMO1R, FGA, MUC13, IMPG2, PRKCSH, TREM2, CDADC1, TARS2, PLAGL1, FCGR2A, MYC, IGSF6,
SSR3, UBR2, RRP1B, CCDC110, MCM10, ACAD10, C6orf89, AIG1, SLC25A38, CCL18, SPANXN4, SNX7, TRPC7, EPGN, KNSTRN, FGD2, DORIP1, SSU72L5, ACY1, ERMN, BPIFC, FAM9B, PRKAR1A, PADI3, CASR,
DCC, SPARCL1, FSHR, ZNF677, A1CF, FIGN, SMR3A, POLR3E, KRTAP3-2, RFPL4B, FYCO1, ADGRF4, SULT1C4, TNMD, MC2R, UCN3, DPYD, LMO7, OR4K15, UTP20, POU2F1, CCDC66, OTUD3, CAPN7, HAO2,
POLR3F, ARHGEF26, LRRC28, PCDHGB3, AK5, MAB21L2, ELMOD2, KRT77, TNFSF15, MAGEB10, PLAAT1, PLPPR5, IL20RB, COX17, TMEM268, STK16, GLB1L, IGSF23, SPX, RASSF7, LMNTD2, EXOSC3, LIPI, UBASH3B, OR51A7,
ASXL3, ARHGAP11B, GLYAT, RRAGB, MGA, COPS3, TDRD15, FATE1, CLCA4, PPP1R12B, FGFR4, BLK, DHDH, CD200R1L, SLC26A3, KLRC2, CASQ2, BROX, CFHR4, TRIM22, RNASE9, NBPF19
